Disease: autosomal recessive spinocerebellar ataxia 15
Species: Homo sapiens
Database: GenCC gene-disease validity submissions
Identifier: MONDO:0014311

Genes (1):
- RUBCN (rubicon autophagy regulator): limited (autosomal recessive, Ambry Genetics); supportive (autosomal recessive, Orphanet) PMID:23728897; strong (autosomal recessive, PanelApp Australia) PMID:20826435 PMID:30237576; limited (autosomal recessive, G2P)
